# Familial multiple nevi flammei ORPHA:624

Organism: Homo sapiens
Source: Enrichr library Orphanet Augmented 2021
Set type: genes associated with a disease
Resource: http://www.orphadata.org/

Genes (101):
FCHO2 GNAQ SPART MBOAT2 DNM3 SERINC1 EIF4E3 MTURN IRS2 PPM1L RNF141 ZMYND11 MEGF9 GLUL GRB10 LRRC4 KLF7 TNS1 RNF11 SLC8A1 DNAAF11 ITM2B MVB12B SPATA6 SH3BGRL2
UBL3 SLC24A3 FAM8A1 MFAP3L PDGFC TIMP2 DAPK1 GASK1B DNAAF9 KCTD12 ARHGAP21 PJA2 SLC40A1 FBXL5 PGM2L1 RTN3 KBTBD11 ATP9A BAALC VCAN DAB2 DYNLT5 DACH1 PELI2 ITGA9
STXBP5 PHACTR2 TSHZ3 CCDC149 FGD4 WDFY3 DUSP6 IRAG1 DOCK5 BTBD3 SHTN1 ANKRD50 OSBPL1A PRKAR2B RNF217 SNCA TMOD2 RHOBTB1 ANGPT1 PLXDC2 ARRB1 KLF3 RAB31 LPAR1 DMXL2
FOXO3 MAML3 EPB41L3 RNF130 ARRDC4 SORT1 KIAA0232 BAZ2B GAB2 NDFIP1 ASAP2 TSC22D1 ARHGAP32 TRIQK PLCB1 RHOU NRIP1 KIT RTN1 SIPA1L2 KIDINS220 SESTD1 KIF13A CTDSPL CTBP2
LPCAT2
